HOXA-AS2 (Homo sapiens): relations recorded in curated interaction databases

HOXA-AS2 interacts with RUNX3 (BioGRID) [PMID 29417297].